Compound: biliverdin
Organism: Homo sapiens
Source: DSigDB
Evidence: text mining of abstracts

Genes named with it (14):
- ALB (albumin): PMID 20547221, 20512166, 22342655, 20306336, 24627963
- BLVRA (biliverdin reductase A): PMID 20565135, 23176158, 21278388, 20157261, 22549002, 23042203
- CYP2C8 (cytochrome P450 family 2 subfamily C member 8): PMID 22859313, 22859313, 22465937, 22465937, 21871474, 21871474
- DECR1 (2,4-dienoyl-CoA reductase 1): PMID 22823425, 20547221, 21393834, 22438843, 23630498, 24972000
- EVA1C (eva-1 homolog C): PMID 19833210, 19833210, 22677050, 24060811, 24060811
- HBB (hemoglobin subunit beta): PMID 23361376, 23619220, 23566873, 23781295, 21079975, 22096039
- HEBP1 (heme binding protein 1): PMID 21635873, 23942037, 20704549, 24117426, 22670665, 23908468
- HMOX1 (heme oxygenase 1): PMID 20430037, 20430037, 24958774, 24418412, 23885212, 23885212
- HMOX2 (heme oxygenase 2): PMID 21345995, 21506105, 22549002, 20118244, 20860760, 21709601
- INS (insulin): PMID 23630498, 23852701, 21614569, 24568842, 23978098, 23978102
- MPO (myeloperoxidase): PMID 22457648, 22564776, 20620483, 21552471, 21216159, 23000891
- PR@: PMID 22002602, 21253657, 23603902, 24138851, 20373318, 21192725
- TLR4 (toll like receptor 4): PMID 22042868, 22438844, 24334457, 24334457, 21677132
- TNF (tumor necrosis factor): PMID 20118244, 20620483, 21216159, 20846452, 21982894, 20410444
